Transcription factor: ZNF135 (zinc finger protein 135)
Species: Homo sapiens
Database: ChEA3 tissue library, skin
Content: genes co-expressed with the factor in samples of this tissue

Co-expressed genes (300):
AF013593.1, AC004920.2, LRRC74BNL, HMGB1P19, SNRPGP9, RP11-752P2.1, AC019109.1, ZNF286B, MTCO1P27, RP11-815I9.5, CYP27C1, CTC-260E6.12, PATE3, MESTP4, CDH15, RP11-266L9.1, LY6G5B, RP11-484D2.3, CYP4A22, CTD-2501B8.1, KRT8P24, SAR1A, TXNDC8, RP11-162O12.1, ACOT6,
FKBP11, PDXDC2P, NEURL1, RP11-834C11.7, GSTT4, AC004870.5, RP1-3E10.2, HIGD1AP1, DEPDC4, RP11-820K3.4, SEC31A, RP1-290F12.3, ZNF563, HYAL3, MYLKP1, RP11-147I3.1, PCDHGA8, MINAR2, NDUFB4P3, RP11-640N20.1, PABPC1P11, CYP8B1, ADAM3A, LIX1L, CFAP97D1,
NPHS1, DNAJC19P7, MDS2, CAP2, KCNE1, SRP14, NYAP2, RP13-93L13.2, RP11-229P13.2, RPL12P20, ZDHHC8BP, MYL12A, RP11-288E14.2, NR1I3, RP11-10I6.2, FUT6, PCDHGB4, HHIPL2, RP11-169K16.8, TMEM130, EEF1GP5, SLAMF6, ANXA2P2, AC016712.1, C6orf163,
B3GNT6, LILRA2, RP11-231P20.2, G6PC1, EEF1A1P14, PPIAL4F, COG6, MTCO1P25, RSPH10B2, ANKRD62, FLT3LG, RP3-520B18.1, KRT18P56, RP11-153I24.5, LINC00674, RP11-73B8.1, OSTC, AC097523.1, IL40, MARCKSL1P2, ACTL11P, RPL23AP78, FCRL2, ZNF222, ACSL6,
BSND, PXK, LINC03042, ARSG, HEMGN, YWHAZP5, RP11-365F18.3, FRMPD3, C20orf144, RP1-283E3.4, FTLP2, PINLYP, GLRXP3, PHKG1, RP11-157L3.11, SCN11A, CYP3A43, AC009967.3, MSANTD1, BHMT2, IFITM2, AC066615.1, SVOP, MYLK, SDHD,
RP11-260N14.1, CABP4, PPIL4, RP11-566K19.12, LASP1NB, MTCO1P53, PTS, POLN, PRKN, Z97634.3, BCL2L15, AP006285.1, AP006285.2, NBPF2P, GAPDHP72, UBL4B, KCNG4, SEC22B, RP11-332O19.2, LYL1, FTLP3, ZNF37CP, DAND5, YWHAQP5, THAP3,
RPL12P36, MT1L, SCN3B, RPS6P20, RP11-64K7.1, CTC-539A10.7, FRRS1L, WBP2NL, FAM221B, ZNF613, AC111200.2, PRDM10, MTCYBP16, TMSB4XP4, SLC19A4P, SLC36A3, RP11-466F5.6, RP11-339B9.1, RPL7AP33, RP11-553P9.1, DMBT1L1, DPYSL2, CIROZ, ATP5F1EP2, CTD-2194F4.2,
SLC4A8, MISFA, EEF1A1P25, RP11-158L12.2, SLC30A2, HMGB1P39, LAMTOR3, AC109829.2, PCDHGA1, TMEM263, PGA3, IAPP, AC110926.4, ZNF835, ZNF843, RP11-791G16.2, TERB1, AK6, RPL7P23, COX4I1P1, ATP1B4, EEF1A1P8, RP11-111F16.2, RP11-809N15.3, AC006386.1,
AC012005.1, WNT9B, ZIM3, VSIG1, MEFV, AC011290.5, SHCBP1L, LRRC36, RPS3P1, RP11-347C12.3, MED15P9, CH507-236L23.2, CH507-338C24.2, ELOCP33, CNBD2, OTOA, KB-1205A7.1, CH17-39B16.1, SPMIP5, VAMP5, ADRA1A, ATP1A4, COLGALT1, STMND1, NOS2P3,
AC011295.1, ITGA2B, CTD-2521M24.4, TAS2R4, CYP17A1, RPL15P18, ABHD1, NBPF17P, RP13-672B3.2, RUNX1T1, FOXL2NB, CELP, RP1L1, RPL21P111, RP11-77H9.1, TBX6, MTCO3P21, SIGLEC11, AC010886.2, GCNT4, ADAMTSL2, NWD1, SMIM31, DECR1, PDILT,
APOC1P1, NDUFA5P11, RP11-618N24.1, FAM114A1, ZNF570, ZNF385C, MYT1L, AC005176.2, NDUFV2P1, KCTD19, INHBC, LAT2, NPIPA7, DYDC1, FNIP1, IARS2P1, ZNF674, TSGA13, CDHR4, RP11-1348G14.1, RP11-315D13.1, CLEC4C, ZNF876P, CAGE1, MKRN9P,
ATP6V0D2, RP11-333E13.4, HSPB3, CNEP1R1, PDE6B, NRIP2, RP11-231P20.6, U82670.9, ACOXL, AC005776.1, HAMP, C1GALT1C1, CACYBPP1, AC016582.2, DGCR5, TAF1L, SHOX2, DNAAF6, SLC7A9, NOC3L, TLR10, DOCK8-AS1, ARID5B, PCDH11Y, TMEM266
